Cancer-associated fibroblast, Ovary, Ovarian Cancer
Homo sapiens, CellMarker 2.0

Papers: Distinct fibroblast functional states drive clinical outcomes in ovarian cancer and are regulated by TCF21. The Journal of experimental medicine 2020 (PMID 32434219)
Tissue: Ovary
Condition: Ovarian Cancer

Marker genes (1):
- FAP (fibroblast activation protein alpha): experiment (PMID 32434219)
